microRNA set: GO0030901 midbrain development
Species: Mus musculus
Database: miEAA, miRWalk GO mature

microRNAs (18):
mmu-miR-758-3p, mmu-miR-301b-3p, mmu-miR-223-3p, mmu-miR-132-3p, mmu-miR-17-5p, mmu-miR-181a-5p, mmu-miR-7b-5p, mmu-miR-340-5p, mmu-miR-24-3p, mmu-miR-199a-3p, mmu-miR-9-5p, mmu-miR-425-5p, mmu-miR-133b-3p, mmu-miR-19b-3p, mmu-miR-23b-3p, mmu-miR-124-3p, mmu-miR-194-5p, mmu-miR-15a-5p
